Organism: Drosophila melanogaster
Source: FlyBase phenotype annotations (phenotypic class, or the anatomical structure affected)

Genes whose perturbation gives this phenotype (49):
- Rho1 (Rho1): Rho1<72R> (anterior) PMID:10485851; Rho1<72R> (anterior) PMID:9153394; Rho1<72O> (anterior) PMID:10485851; 5 more
- shd (shade): shd<1> PMID:14610274; shd<3> PMID:14610274; shd<2> PMID:14610274
- Jra (Jun-related antigen): Jra<IA109> PMID:9224720; Jra<IA109> PMID:9224721; Jra<IA109> PMID:9224723; 3 more
- gsb (gooseberry): gsb<IIX62> PMID:3803719
- Tl (Toll): Tl<3> (maternal effect) PMID:16781701; Tl<4> PMID:1827421; Tl<3> PMID:1827421; 3 more
- cno (canoe): cno<unspecified> PMID:9435287
- bowl (brother of odd with entrails limited): bowl<unspecified> PMID:15769943
- slpr (slipper): slpr<3P5> PMID:16888342; slpr<BS06> (maternal effect) PMID:16888342; slpr<921> PMID:11825878; 1 more
- ed (echinoid): ed<lF20> PMID:16854971; ed<F72> PMID:16854971
- Pvf1 (PDGF- and VEGF-related factor 1): Pvf1<EP1624> PMID:15602694
- chic (chickadee): chic<221> PMID:11703947
- Rab11 (Rab11): Rab11<EP3017> PMID:19039786
- DAAM (Dishevelled Associated Activator of Morphogenesis): DAAM<Ex4> PMID:35563844
- ena (enabled): ena<23> PMID:17507404; ena<210> PMID:17507404
- hep (hemipterous): hep<r75> PMID:12447392; hep<1> PMID:12447392; hep<1> PMID:9224721
- shn (schnurri): shn<7.1> PMID:9334286; shn<3.3> PMID:9334286; shn<1> PMID:7588072; 1 more
- cact (cactus): cact<16> (heat sensitive) PMID:1794309; cact<15> (heat sensitive) PMID:1794309; cact<1> PMID:8001784; 40 more
- dpp (decapentaplegic): dpp<hr27> PMID:8852848; dpp<hr92> PMID:8852848; dpp<e90> PMID:8852848; 3 more
- cora (coracle): cora<1> PMID:8162854; cora<2> PMID:8162854
- vri (vrille): vri<5R8.4> (maternal effect) PMID:9258679; vri<2> (maternal effect) PMID:9258679; vri<5R7.2> (maternal effect) PMID:9258679; 4 more
- Sec24CD (Secretory 24CD): Sec24CD<unspecified>
- sdk (sidekick): sdk<MB05054> PMID:31353315
- tamo (tamo): tamo<SM183> PMID:12653959
- Dsor1 (Downstream of raf1): Dsor1<LH110> PMID:9224721
- form3 (formin 3): form3<1> PMID:35563844
- bsk (basket): bsk<1> PMID:11865058; bsk<1> PMID:9224721
- scrib (scribble): scrib<dt6> (germline clone) PMID:15611336
- mbc (myoblast city): mbc<F12.7> PMID:9245788; mbc<C1>; mbc<3.5> PMID:9808621; 3 more
- puc (puckered): puc<E69> PMID:8049480; puc<2> PMID:8049480
- Cka (Connector of kinase to AP-1): Cka<2> (germline clone, maternal effect) PMID:11865058; Cka<3> (germline clone, maternal effect) PMID:11865058; Cka<05836> (germline clone, rescuable maternal effect) PMID:11865058
- tld (tolloid): tld<unspecified> (maternal effect, somatic clone) PMID:16781701
- tll (tailless): tll<hs.PS> PMID:12049770
- kay (kayak): kay<1> PMID:12049765; kay<unspecified>; kay<1> PMID:12049770; 3 more
- Src42A (Src oncogene at 42A): Src42A<YF.hs.sev> PMID:8682295
- lin (lines): lin<unspecified> PMID:15769943
- arm (armadillo): arm<2> PMID:3803719; arm<1> PMID:3803719
- Frl (Formin-like): Frl<59> PMID:35563844
- POSH (Plenty of SH3s): POSH<p92> (dorsal closure stage) PMID:20933214; POSH<k15815> (dorsal closure stage) PMID:20933214; POSH<p327> (dorsal closure stage) PMID:20933214
- Su(dpp)YE31 (Su(dpp)YE31): Su(dpp)YE31<YE31> PMID:15972466
- put (punt): put<10460> PMID:9224720; put<135> PMID:9224720
- zip (zipper): zip<1> PMID:8948580; zip<2> PMID:11784030
- mys (myospheroid): mys<11> PMID:8026331
- RasGAP1 (Ras GTPase activating protein 1): RasGAP1<B2> (maternal effect, somatic clone) PMID:9584125
- tkv (thickveins): tkv<6> PMID:8001784; tkv<8> PMID:9224720; tkv<8> PMID:17034783; 1 more
- dsh (dishevelled): dsh<3> (germline clone, maternal effect) PMID:15226252; dsh<3> PMID:12447392
- scb (scab): scb<l19> PMID:9409675; scb<01288> PMID:9409675; scb<Vol-3> PMID:17034783
- dia (diaphanous): dia<1> PMID:35563844
- pnr (pannier): pnr<D1R+2> PMID:8807299; pnr<VX6> PMID:7916679; pnr<D4R+2> PMID:8807299; 16 more
- drm (drumstick): drm<unspecified> PMID:15769943

Further genes annotated to more specific terms (20):
Abl baz cbt cv-c Dok FER Girdin jar jub l(2)gl Mbs mmy Nmt p120ctn Pi3K92E pyd scw Sec61alpha shot wg

Phenotype: embryonic dorsal epidermis
Epidermis of the dorsal region of the embryo.
Identifier: FBbt:00005744
Parent terms: is a epidermis; is a dorsal ectoderm derivative; part of embryonic epidermis
Child terms with annotated genes: embryonic leading edge cell (37)
